Organism: Homo sapiens
Source: Harmonizome dataset DisGeNET Gene-Disease Associations
Set type: disease
Association: gene-disease associations curated from genetic association studies
Measurement: genetic association by data aggregation from genome-wide association and other genetic association studies

Genes (63):
- ABCB1 (ATP binding cassette subfamily B member 1)
- AGTR1 (angiotensin II receptor type 1)
- AGTR2 (angiotensin II receptor type 2)
- AKAP4 (A-kinase anchoring protein 4)
- ALOX15 (arachidonate 15-lipoxygenase)
- AR (androgen receptor)
- BRCA1 (BRCA1 DNA repair associated)
- CASP3 (caspase 3)
- CCL27 (C-C motif chemokine ligand 27)
- CD274 (CD274 molecule)
- CD34 (CD34 molecule)
- CD6 (CD6 molecule)
- CDH1 (cadherin 1)
- CDKN2A (cyclin dependent kinase inhibitor 2A)
- CHEK2 (checkpoint kinase 2)
- CITED4 (Cbp/p300 interacting transactivator with ED-rich tail 4)
- CLDN4 (claudin 4)
- CTNNB1 (catenin beta 1)
- EGFL7 (EGF like domain multiple 7)
- ERBB2 (erb-b2 receptor tyrosine kinase 2)
- ESR1 (estrogen receptor 1)
- FGFR1 (fibroblast growth factor receptor 1)
- GABARAP (GABA type A receptor-associated protein)
- GATA3 (GATA binding protein 3)
- IDH1 (isocitrate dehydrogenase (NADP(+)) 1)
- JAG1 (jagged canonical Notch ligand 1)
- KRT5 (keratin 5)
- LMNA (lamin A/C)
- MIB1 (MIB E3 ubiquitin protein ligase 1)
- MIEN1 (migration and invasion enhancer 1)
- MKI67 (marker of proliferation Ki-67)
- MMP11 (matrix metallopeptidase 11)
- MMP9 (matrix metallopeptidase 9)
- MPZ (myelin protein zero)
- MUC1 (mucin 1, cell surface associated)
- MUC2 (mucin 2, oligomeric mucus/gel-forming)
- MUC5AC (mucin 5AC, oligomeric mucus/gel-forming)
- MYB (MYB proto-oncogene, transcription factor)
- MYC (MYC proto-oncogene, bHLH transcription factor)
- MYH9 (myosin heavy chain 9)
- NFIB (nuclear factor I B)
- NKX3-1 (NK3 homeobox 1)
- NOTCH1 (notch receptor 1)
- NR0B1 (nuclear receptor subfamily 0 group B member 1)
- NTRK3 (neurotrophic receptor tyrosine kinase 3)
- PGR (progesterone receptor)
- PIK3CA (phosphatidylinositol-4,5-bisphosphate 3-kinase catalytic subunit alpha)
- PLAUR (plasminogen activator, urokinase receptor)
- PLEKHA7 (pleckstrin homology domain containing A7)
- PMP22 (peripheral myelin protein 22)
- PPP1R12B (protein phosphatase 1 regulatory subunit 12B)
- PTGS2 (prostaglandin-endoperoxide synthase 2)
- PYGM (glycogen phosphorylase, muscle associated)
- S100A7 (S100 calcium binding protein A7)
- STAT5A (signal transducer and activator of transcription 5A)
- SULT4A1 (sulfotransferase family 4A member 1)
- TBC1D9 (TBC1 domain family member 9)
- TP53BP2 (tumor protein p53 binding protein 2)
- TXN (thioredoxin)
- UPK2 (uroplakin 2)
- VEGFA (vascular endothelial growth factor A)
- VWF (von Willebrand factor)
- WWP1 (WW domain containing E3 ubiquitin protein ligase 1)

Gene set: Carcinoma, Lobular
Link: https://www.disgenet.org/browser/0/1/0/C0206692
